Organism: Danio rerio
Source: ZFIN single-gene phenotypes, by affected structure or process
Aspect: biological process

Genes whose perturbation gives this phenotype (4):
- prmt7 (protein arginine methyltransferase 7): (decreased occurrence) AB + MO1-prmt7 ZDB-PUB-181102-4
- birc5b (baculoviral IAP repeat containing 5b): (disrupted) birc5b<p1aiue> ZDB-PUB-130605-11
- eys (EGF-like photoreceptor maintenance factor): (disrupted) eys<hzu4/hzu4> ZDB-PUB-170406-5
- npc1 (Niemann-Pick disease, type C1): (disrupted) WT + MO1-npc1 ZDB-PUB-110602-8

Further genes annotated to more specific terms (58):
flncb, actn2b, mef2ca, rbm24a, ttn.2, ninj1, bcl2l10, actc1a, lmod3, six1b, flii, ppp1r12a, mcu, smyhc1, smyd2a, tnnc1a, dpf3, tnni2a.4, amotl2a, orai1b, myo18b, gjd6, lamc1, selenon, myh10,
hspb7, ttn.1, cbfb, cxcr4a, hsp90aa1.1, tmod4, dmd, bcl2l16, ptenb, rab11fip5b, rab11fip5a, vangl2, hspg2, obscnb, cox7a1, unc45b, inpp5ka, smyd1a, chrnd, lama2, tnnt2c, mef2aa, cfl1, ambra1b, ruz,
smyd1b, myh9a, cmlc1, naca, mylk3, bmp2b, mid1ip1l, ambra1a

Phenotype: actin cytoskeleton organization
A process that is carried out at the cellular level which results in the assembly, arrangement of constituent parts, or disassembly of cytoskeletal structures comprising actin filaments and their associated proteins.
Identifier: GO:0030036
Synonyms: actin cytoskeleton organisation
Parent terms: is a cytoskeleton organization; is a actin filament-based process
Child terms with annotated genes: actin filament organization (14); cortical actin cytoskeleton organization (5); actomyosin structure organization (41); myosin filament organization (6)
